Organism: Mus musculus
Source: Gene Ontology annotations
Aspect: biological process
Evidence codes: IMP mutant phenotype; ISO sequence orthology

Genes annotated directly (3):
- Vps35 (VPS35 retromer complex component): involved in, IMP (happens during locomotory exploration behavior) PMID:26203154
- Gria1 (glutamate receptor, ionotropic, AMPA1 (alpha 1)): involved in, ISO
- Gad1 (glutamate decarboxylase 1): involved in, ISO

GO term: positive regulation of locomotion involved in locomotory behavior
Any process that increases the frequency, rate, or extent of the self-propelled movement of a cell or organism from one location to another in a behavioral context; the aspect of locomotory behavior having to do with movement.
Identifier: GO:0090326
Parent terms: is a positive regulation of locomotion; is a positive regulation of behavior; is a regulation of locomotion involved in locomotory behavior
Regulates: positively regulates locomotion involved in locomotory behavior
